Organism: Saccharomyces cerevisiae
Source: YeastEnrichr library GO Biological Process 2018
Set type: genes annotated to a Gene Ontology biological process

Genes (19):
CSR1, DRE2, FYV10, GID10, GID7, GID8, MOT3, NEM1, OPI1, ORM1, ORM2, RMD5, SPO7, UBC8, UBP14, VID24, VID28, VID30, YPK1

Gene set: negative regulation of cellular biosynthetic process (GO:0031327)
